Gene set: GOMF_D_GLUCOSE_SODIUM_SYMPORTER_ACTIVITY
Species: Homo sapiens
Database: MSigDB 2026.2.Hs, GO molecular function
Description: D-glucose:sodium symporter activity
Exact source: GO:0005412

Members (6):
- SLC5A3 (solute carrier family 5 member 3)
- SLC5A11 (solute carrier family 5 member 11)
- SLC5A2 (solute carrier family 5 member 2)
- SLC5A9 (solute carrier family 5 member 9)
- SLC60A2 (solute carrier family 60 member 2)
- SLC5A1 (solute carrier family 5 member 1)
